# PF-AKT400

Organism: Homo sapiens
Source: Probes & Drugs

Targets (4):
- AKT1 (AKT serine/threonine kinase 1): biochemical pActivity 6.82
- AKT2 (AKT serine/threonine kinase 2): biochemical pActivity 8.05
- AKT3 (AKT serine/threonine kinase 3): biochemical pActivity 7.92
- RPS6KB1 (ribosomal protein S6 kinase B1): biochemical pActivity 6.82
